# congenital hereditary endothelial dystrophy of cornea

Organism: Saccharomyces cerevisiae S288C
Source: Alliance of Genome Resources disease annotations
Evidence codes: IEA electronic annotation

A corneal endothelial dystrophy that has material basis in homozygous or compound heterozygous mutation in the SLC4A11 gene, which encodes a sodium borate cotransporter, on chromosome 20p13 and is characterized by thickening and opacification of the cornea, altered morphology of the endothelium, and secretion of an abnormal collagenous layer at the Descemet membrane.

Associated genes (1):
- BOR1 (Bor1p): implicated via orthology, IEA based on SLC4A11 (Hsa), Slc4a11 (Mmu)

Identifier: DOID:0060649
Synonyms: CHED; CHED2; congenital hereditary endothelial dystrophy of the cornea; corneal dystrophy, congenital hereditary endothelial; corneal endothelial dystrophy 2; corneal endothelial dystrophy 2, autosomal recessive
Parent terms: is a autosomal recessive disease; is a corneal endothelial dystrophy; is a physical disorder
